Organism: Arabidopsis thaliana
Source: AGRIS AtRegNet

Confirmed direct targets, PMID 25533953 (1):
- IRX9 (Nucleotide-diphospho-sugar transferases superfamily protein)

Transcription factor: HAT1 (AT4G17460)
